STAT2 (signal transducer and activator of transcription 2)
Homo sapiens, ChEA3 tissue library, all tissues

Content: genes co-expressed with the factor in samples of this tissue

Co-expressed genes (300):
OAS2, CMPK2, MX1, MX2, PARP14, OAS1, DTX3L, IFIT3, IFI44L, RSAD2, STAT1, TRIM22, OAS3, GBP1, TAP1, HELZ2, APOL6, PARP9, EPSTI1, IFIT2, PARP10, NLRC5, SUSD6, APOL2, DHX58,
IFIT1, RNF213, DDX60L, SAMD9, PARP12, RIGI, IRF9, TNFSF10, XAF1, IFI44, SP100, STAT6, IFIH1, LAP3, TYMP, IRF7, LILRB2, DDX60, TEP1, IFI35, FGD2, CXCL10, BTN3A1, GBP2, SIGLEC1,
APOBEC3A, PML, TRANK1, GBP4, GBP5, LUM, SP110, IFI16, SLFN5, IRF1, SECTM1, THEMIS2, ZNFX1, IFI6, HLA-A, LILRB1, TRIM25, CXCL11, HCK, NAGK, LGALS9, TNFAIP2, IFITM3, NOD2, HLA-B,
SAMHD1, SAMD9L, ARAP1, FCGR2C, DRAM1, LILRA6, IL10RA, P2RX7, UBA7, SHFL, TCIRG1, BTN3A3, ADAR, HLA-E, TNFRSF1B, OASL, LYN, SBNO2, USP18, TLR8, RNF19B, LILRB3, MPEG1, CYTH4, MVP,
ADA2, HERC6, ITGAX, TNFRSF14, NCF2, TLR2, CTSS, CYTH1, TBC1D2B, ARHGAP27, ARHGAP30, ZBP1, APOL3, ADCY7, CLEC7A, FMNL1, WIPF1, MMP11, IL17RA, FGL2, DOCK8, NADK, PLSCR1, AKNA, CD4,
UNC93B1, CSF2RB, MYD88, PIK3AP1, EIF2AK2, ADGRE2, ASPN, CASP4, TRIM21, OSCAR, EHBP1L1, IL10RB, CCR5, AOAH, FGR, JAK3, BCL3, FFAR2, PIK3R5, CCDC88B, PILRA, MYO9B, ISG20, MEFV, ALOX5,
BATF2, CASP5, PLCB2, LRP10, MGAT1, ACSL1, LILRA1, AKAP13, ARHGEF1, PRKCD, IRF2, SMAP2, NCF1, CYBB, TYK2, TMEM127, SLAMF7, WARS1, APOBR, HCLS1, RIPK1, STAT3, FCGR3A, SLC12A9, NCKAP1L,
RNF144B, LILRB4, VSIR, IL4R, BCL6, GMIP, HLA-C, PSD4, MYO1F, LILRA5, ANKRD22, NCF1B, SIRPB1, LITAF, PIK3CD, ISG15, CYBC1, RHBDF2, FKBP9, ADGRE5, CCR1, CTSK, ARHGAP45, CD274, SLC15A3,
RASSF4, SCPEP1, C1S, FCGR1A, RNF149, CFLAR, WAS, NFAM1, ABCA7, MYO1G, AP5B1, SLC7A7, LRRC25, C1R, IL6R, PTK2B, KIAA0040, RASSF5, CD53, OGFR, NCF1C, PHF11, SQOR, ELF4, IFNGR2,
MAP3K3, ARID5B, ADAM8, CDC42SE1, CASP1, MLKL, NBEAL2, LY6E, CIITA, TLN1, GCH1, STX11, DENND5A, CLEC4E, APBB1IP, CFP, HAPLN3, LCP2, MOB3A, SUN2, SPI1, PPP1R18, SIGLEC9, TRIM14, TNIP1,
HK3, CD86, SIGLEC14, PTAFR, AQP9, MAN2B1, FPR1, PLEKHO2, TRAF1, PTPN6, TLR4, NFKB2, C1RL, DENND3, KLF13, CRISPLD2, LAPTM5, SOD2, GIMAP8, DOCK2, ARHGAP25, DPEP2, FCGR1CP, MOB3C, EVI2B,
RIPOR2, NBPF10, CCL8, LCP1, MAN2B2, FPR2, SIRPA, ARHGEF11, DOCK10, ARRB2, PTPRJ, GPSM3, TNFRSF1A, ARPC4, FCGR1BP, FAM114A1, CORO1A, ARHGAP4, JAK2, FCGR2B, EPG5, GLIPR2, PARVG, GRN, C3AR1
